ES7
Homo sapiens, Harmonizome dataset GDSC Cell Line Gene Expression Profiles

Set type: cell line
Association: gene-cell line associations by differential expression of gene across cell lines
Measurement: gene expression by microarray

High expression (184):
CNOT4, DSC1, POU4F1, NR0B1, GRM2, CNBP, PTGER3, COPS3, MFAP4, PCDH17, ABHD6, RIDA, CHCHD3, MRPS33, CLCA1, CPB2, SLITRK3, TIMM8A, COL21A1, DCLRE1A, SCN1A, ENY2, UBA5, POLR2B, DCC,
STARD13, CRABP1, PBK, NARS1, NELL2, MPDU1, RCOR1, KDSR, PCCB, DRG2, NDST4, SGCG, LMBRD1, CALCRL, MAP2K5, FDX1, THAP10, PAFAH1B1, EIF2B3, TBCC, BOK, RPP40, TXNL1, SNRPC, NUDT1,
CACNG3, HK3, SYCP1, YPEL5, TXNL4A, RANGRF, NUP88, SSBP1, PSMB6, SH3BGR, PROP1, NEUROD6, HSF2, JAK1, UMPS, DDX46, SEPHS1, FRZB, STX8, EXOC1, ANP32CP, MTMR6, PDGFRA, TCEA1, CHD3,
SIX5, FZD4, MACROH2A2, TNFAIP6, PPP1R1A, TRDN, EPHA3, JAKMIP2, TFAP2B, FCGRT, PEG3, SLC25A11, HMGN5, KBTBD2, H2AC16, NAA15, EEF1E1, GARS1, PRPSAP2, NKX2-2, H2BC17, HOXD11, AKAP7, CAPRIN1, SATL1,
KIF5B, DOHH, PIAS2, RABEP1, H2BC12L, TAC1, CARHSP1, IFT56, CCT7, DNAJC13, KCNIP4, GLG1, CITED2, DRG1, EPHA4, PARM1, COXFA4, RBM39, L1TD1, CYTL1, CH25H, OTUD3, RND2, NUP205, CXCL11,
LRP1B, AIMP2, H2AC6, OSBPL11, H1-4, H2AC11, PSIP1, EIF5A, AHCY, SKIC3, PSMD14, KCTD7, H2BC9, PKDREJ, STAG1, H3C4, TAF9, ITM2A, DPYSL2, TIPARP, TTC21B, SRP72, CEACAM21, PPP2R2A, GABARAP,
LSM5, GRK5, H2AC15, FLRT1, TRGV5, OGA, NCKAP1L, KIAA1614, ABTB2, RFXANK, COQ7, CTH, CCK, EPB41L2, CACNA1E, EBAG9, NUBP1, NPY1R, H2BC12, SULT1E1, POU3F2, GPN3, BRAF, LPA, NPY,
PRMT1, PTPN13, ADARB2, CENPU, CXCL10, IFT52, OR2J3, HNRNPA0, WASF1

Low expression (147):
SLC26A6 BACH2 ZBTB25 PCSK7 KIF3B PI4KB ZNF688 CELF2 ELMO3 MARCHF2 GOLGB1 MAP3K14 SUOX GSK3B CD44 FBXO9 KPNA1 ERO1A PRR14 MANBA SIPA1 CFHR2 DND1 XYLT2 LCMT1
TRIM3 LYL1 UNC13A EML3 SEC24C ADAM19 GAP43 AMPD3 CDIPT ARHGAP26 DGCR11 SLC2A6 ACKR5 GFPT2 GGT1 UTY PHC3 TBC1D10B ABCG2 LY6G6C NBEAL2 NEURL1 HTR3A SRA1 PPP4C
TBCCD1 ALG3 SORBS3 CHST8 MON1B MCL1 ADPGK LTBP2 PAQR6 SFRP5 CDC42 SULT1A3 GMCL1 NUP62 RPL36AL ATM THAP3 TM2D3 STK24 B4GALNT1 SLC5A2 MTRF1L SHPK KRT31 MAP3K20
NME6 P4HA1 SEMA3D MARK2 GOLGA3 TPP2 RPS27L SLC75A1 MICALL2 VAMP8 DTX2 ECM1 PPIB OPRL1 NPHP1 ZNF592 PPM1A SOCS3 MUS81 HELZ FPGS OLIG2 SRI POLG SIPA1L3
CDON SNAPC2 ERG H3C11 KIAA0319L MST1L MGAT4B PTDSS2 PRICKLE3 SFSWAP RPS6KA4 IL17RC HAS1 SNED1 TBC1D12 SPTLC2 AQP7 ECHDC2 HTRA2 FDXR ANXA7 PLIN2 HMG20B ESS2 AKR1B10
SPAG8 B4GALT4 CENPB SLC25A1 TRAM2 CDK6 BMP8A IPPK COL18A1 ALDOA COX17 SDF2L1 QPCTL TBC1D2 HYAL3 MYCBP LOC81691 LTB4R CLASRP CLTB HSD17B4 P4HB
